# negative regulation of DNA recombination

Organism: Canis lupus familiaris
Source: Gene Ontology annotations
Aspect: biological process
Evidence codes: IBA biological aspect of ancestor; IEA electronic annotation

Any process that stops, prevents, or reduces the frequency, rate or extent of DNA recombination.

Genes annotated directly (2):
- A0A8I3PMJ3: involved in, IBA; IEA
- H1-0 (H1.0 linker histone): involved in, IBA; IEA

Genes annotated directly: involved in, IEA (5):
BLM, MSH2, MSH3, MSH6, RTEL1

Genes annotated directly: involved in, IBA (5):
- H1-5 (H1.5 linker histone, cluster member)
- A0A8I3NNQ0
- H1-4 (H1.4 linker histone, cluster member)
- H1-3 (H1.3 linker histone, cluster member)
- A0A8I3PNY9

Further genes annotated to more specific terms (24):
- ABL1 (ABL proto-oncogene 1, non-receptor tyrosine kinase)
- CGAS (cyclic GMP-AMP synthase)
- FANCB (FA complementation group B)
- FBH1 (F-box DNA helicase 1)
- FIGNL1 (fidgetin like 1)
- FIRRM (FIGNL1 interacting regulator of recombination and mitosis)
- HELB (DNA helicase B)
- KLHL15 (kelch like family member 15)
- MAD2L2 (mitotic arrest deficient 2 like 2)
- MAGEF1 (MAGE family member F1)
- PARP3 (poly(ADP-ribose) polymerase family member 3)
- PARPBP (PARP1 binding protein)
- PLK1 (polo like kinase 1)
- POLQ (DNA polymerase theta)
- RADX (RPA1 related single stranded DNA binding protein, X-linked)
- RIF1 (replication timing regulatory factor 1)
- RMI2 (RecQ mediated genome instability 2)
- SENP3 (SUMO specific peptidase 3)
- SHLD1 (shieldin complex subunit 1)
- SMCHD1 (structural maintenance of chromosomes flexible hinge domain containing 1)
- TERF2 (telomeric repeat binding factor 2)
- TERF2IP (TERF2 interacting protein)
- TP53BP1 (tumor protein p53 binding protein 1)
- UBQLN4 (ubiquilin 4)

Identifier: GO:0045910
Synonyms: down regulation of DNA recombination; down-regulation of DNA recombination; downregulation of DNA recombination
Parent terms: is a regulation of DNA recombination; is a negative regulation of DNA metabolic process
Regulates: negatively regulates DNA recombination
Child terms with annotated genes: negative regulation of isotype switching (1); negative regulation of mitotic recombination (1); negative regulation of DNA recombination at telomere (2); negative regulation of double-strand break repair via homologous recombination (21)
